Organism: Homo sapiens
Source: DSigDB
Evidence: kinase inhibitor profiling, GSK panel

Targets (2):
- PRKCH (protein kinase C eta): 11.65% of control activity at 1uM
- PIM1 (Pim-1 proto-oncogene, serine/threonine kinase): 5.79% of control activity at 1uM

Compound: SB-772077-B
